Organism: Homo sapiens
Source: CellMarker 2.0
Tissue: Oviduct
Condition: normal

Marker genes (1):
- CD3E (CD3 epsilon subunit of T-cell receptor complex): experiment (PMID 33852846)

Cell type: CD8+ T cell, Oviduct
Cell Ontology: CL:0000625
Papers: Single-cell transcriptomics identifies gene expression networks driving differentiation and tumorigenesis in the human fallopian tube. Cell reports 2021 (PMID 33852846)
